MATN2 (Homo sapiens): relations recorded in curated interaction databases

MATN2 interacts with A1BG (BioGRID) [PMID 33961781]; A2M (BioGRID) [PMID 33961781]; ADSS1 (BioGRID) [PMID 33961781]; ALB (BioGRID) [PMID 33961781]; APCS (BioGRID) [PMID 33961781]; APOA1 (BioGRID) [PMID 33961781]; APOA2 (BioGRID) [PMID 33961781]; APOB (BioGRID) [PMID 33961781]; ATXN1 (IntAct/BioGRID/HPRD) [PMID 16713569]; ATXN1L (BioGRID) [PMID 16713569]; ATXN7 (IntAct/BioGRID) [PMID 21078624]; BANP (BioGRID) [PMID 33961781]; C3 (BioGRID) [PMID 33961781]; C4A (BioGRID) [PMID 33961781]; CACNA1A (IntAct/BioGRID) [PMID 21078624]; CBFA2T3 (IntAct/BioGRID) [PMID 21988832]; CFB (BioGRID) [PMID 33961781]; CFH (BioGRID) [PMID 33961781]; CMAS (BioGRID) [PMID 27684187]; COL1A1 (BioGRID/HPRD) [PMID 12180907]; COL4A1 (HPRD) [PMID 12180907]; COL4A2 (HPRD) [PMID 12180907]; COL4A3 (HPRD) [PMID 12180907]; COL4A4 (HPRD) [PMID 12180907]; COL4A5 (HPRD) [PMID 12180907].
MATN2 interacts with COL4A6 (HPRD) [PMID 12180907]; COMP (BioGRID) [PMID 33961781]; CORO1A (BioGRID) [PMID 33961781]; CP (BioGRID) [PMID 33961781]; CUL3 (BioGRID) [PMID 35563538]; DHX9 (BioGRID) [PMID 27684187]; DVL3 (IntAct/BioGRID) [PMID 21988832]; FBN2 (BioGRID/HPRD) [PMID 12180907]; FGG (BioGRID) [PMID 33961781]; FN1 (HPRD) [PMID 12180907]; GRHPR (BioGRID) [PMID 27684187]; HBA1 (BioGRID) [PMID 33961781]; HBA2 (BioGRID) [PMID 33961781]; HBB (BioGRID) [PMID 33961781]; HBD (BioGRID) [PMID 33961781]; HOMER1 (BioGRID) [PMID 33961781]; HP (BioGRID) [PMID 33961781]; HPR (BioGRID) [PMID 33961781]; HPX (BioGRID) [PMID 33961781]; IGHM (BioGRID) [PMID 33961781]; IGLL5 (BioGRID) [PMID 33961781]; ITIH1 (BioGRID) [PMID 33961781]; ITIH2 (BioGRID) [PMID 33961781]; ITIH4 (BioGRID) [PMID 33961781]; KHDRBS1 (BioGRID) [PMID 27684187].
MATN2 interacts with KIF23 (BioGRID) [PMID 27684187]; KLHL22 (BioGRID) [PMID 33961781]; KLHL26 (BioGRID) [PMID 33961781]; LAMA1 (HPRD) [PMID 12180907]; MAP2K3 (BioGRID) [PMID 27684187]; MATN1 (BioGRID/HPRD) [PMID 11896063]; MATN4 (BioGRID/HPRD) [PMID 11896063]; NELL1 (IntAct/BioGRID) [PMID 28514442, 33961781]; NELL2 (IntAct/BioGRID) [PMID 28514442, 33961781]; NID1 (HPRD) [PMID 12180907]; NID2 (BioGRID) [PMID 33961781]; NONO (BioGRID) [PMID 27684187]; NPM1 (BioGRID) [PMID 27684187]; NUFIP2 (BioGRID) [PMID 27684187]; ORM1 (BioGRID) [PMID 33961781]; ORM2 (BioGRID) [PMID 33961781]; PIK3CA (BioGRID) [PMID 27684187]; POC1A (BioGRID) [PMID 33961781]; PON1 (BioGRID) [PMID 33961781]; PPIA (BioGRID) [PMID 33961781]; PPIB (BioGRID) [PMID 33961781]; PPP2R5A (BioGRID) [PMID 33961781]; PPP2R5B (BioGRID) [PMID 33961781]; PPP2R5C (BioGRID) [PMID 33961781]; PSMD10 (BioGRID) [PMID 33961781].
MATN2 interacts with PXDN (BioGRID) [PMID 33961781]; RARA (BioGRID) [PMID 27684187]; RPL10 (BioGRID) [PMID 27684187]; RPL14 (BioGRID) [PMID 27684187]; RPL23 (BioGRID) [PMID 27684187]; RPL24 (BioGRID) [PMID 27684187]; RPL27 (BioGRID) [PMID 27684187]; RPL28 (BioGRID) [PMID 27684187]; RPL3 (BioGRID) [PMID 27684187]; RPL30 (BioGRID) [PMID 27684187]; RPL34 (BioGRID) [PMID 27684187]; RPL36 (BioGRID) [PMID 27684187]; RPL6 (BioGRID) [PMID 27684187]; RPL7 (BioGRID) [PMID 27684187]; RPL8 (BioGRID) [PMID 27684187]; RPS14 (BioGRID) [PMID 27684187]; RRP1B (BioGRID) [PMID 27684187]; RTCB (BioGRID) [PMID 27684187]; S100A2 (BioGRID) [PMID 33961781]; SERPINA1 (BioGRID) [PMID 33961781]; SERPINA3 (BioGRID) [PMID 33961781]; SERPING1 (BioGRID) [PMID 33961781]; SGF29 (BioGRID) [PMID 33961781]; SNU13 (BioGRID) [PMID 27684187]; SRRM2 (BioGRID) [PMID 27684187].
MATN2 interacts with STAU1 (BioGRID) [PMID 27684187]; TF (BioGRID) [PMID 33961781]; TGOLN2 (BioGRID) [PMID 35696571]; THBS4 (BioGRID) [PMID 33961781]; THRAP3 (BioGRID) [PMID 27684187]; TRAF7 (BioGRID) [PMID 33961781]; TRIP4 (BioGRID) [PMID 27684187]; TTR (BioGRID) [PMID 33961781]; VIRMA (BioGRID) [PMID 29507755]; VTN (BioGRID) [PMID 33961781].